Set: MP_SHORT_FORELIMB
Species: Mus musculus
Database: MSigDB 2026.2.Mm, Mammalian Phenotype Ontology
Description: reduced average length of the forelimbs
Exact source: MP:0014321

Members (13):
- Chuk (conserved helix-loop-helix ubiquitous kinase)
- Ihh (Indian hedgehog)
- Hdac8 (histone deacetylase 8)
- Elovl4 (ELOVL fatty acid elongase 4)
- Kdf1 (keratinocyte differentiation factor 1)
- Irf6 (interferon regulatory factor 6)
- Col2a1 (collagen, type II, alpha 1)
- Trp63 (transformation related protein 63)
- Cyp26b1 (cytochrome P450, family 26, subfamily b, polypeptide 1)
- Prickle1 (prickle planar cell polarity protein 1)
- Wnt7a (WNT family member 7A)
- Recql4 (RecQ protein-like 4)
- Tnni2 (troponin I, skeletal, fast 2)
